tRNA wobble cytosine modification
Macaca mulatta, Gene Ontology annotations

The process in which a cytosine at position 34 of a tRNA is post-transcriptionally modified. The wobble nucleoside of the tRNA sequence  (position 34) corresponds to the first position of the anticodon.

Identifier: GO:0002101
Parent terms: is a tRNA wobble base modification
Child terms with annotated genes: tRNA wobble base cytosine methylation (2)
Aspect: biological process
Evidence codes: IBA biological aspect of ancestor; IEA electronic annotation

Genes annotated directly (2):
- ALKBH1 (alkB homolog 1, histone H2A dioxygenase): involved in, IEA
- NAT10 (N-acetyltransferase 10): involved in, IBA

Further genes annotated to more specific terms (2):
- NSUN2 (NOP2/Sun RNA methyltransferase 2)
- NSUN3 (NOP2/Sun RNA methyltransferase 3)
